carboxyl-O-methyltransferase activity
Arabidopsis thaliana, Gene Ontology annotations

Catalysis of the transfer of a methyl group to the carboxyl group of an acceptor molecule to form a methyl ester.

Identifier: GO:0010340
Parent terms: is a O-methyltransferase activity
Child terms with annotated genes: gibberellin carboxyl-O-methyltransferase activity (2); protein carboxyl O-methyltransferase activity (5)
Aspect: molecular function
Evidence codes: IMP mutant phenotype

Genes annotated directly (1):
- STE14A (S-isoprenylcysteine O-methyltransferase): enables, IMP PMID:18641086

Further genes annotated to more specific terms (6):
ATSTE14B GAMT1 PIMT1 GAMT2 SBI1 PIMT2
